Kinase: MAPK10 (mitogen-activated protein kinase 10)
Species: Homo sapiens
Database: KEA3, HIPPIE library
Content: binding partners from HIPPIE

Interacting proteins (50):
- APP (amyloid beta precursor protein)
- ARRB1 (arrestin beta 1)
- ARRB2 (arrestin beta 2)
- ATF2 (activating transcription factor 2)
- BCL2L11 (BCL2 like 11)
- CCT2 (chaperonin containing TCP1 subunit 2)
- CCT6B (chaperonin containing TCP1 subunit 6B)
- CCT7 (chaperonin containing TCP1 subunit 7)
- CDK5 (cyclin dependent kinase 5)
- CDKN1B (cyclin dependent kinase inhibitor 1B)
- CDKN2C (cyclin dependent kinase inhibitor 2C)
- CEP290 (centrosomal protein 290)
- CREBBP (CREB binding lysine acetyltransferase)
- DDI1 (DDI proteasomal shuttling factor 1)
- DDX5 (DEAD-box helicase 5)
- DUS1L (dihydrouridine synthase 1 like)
- DUSP10 (dual specificity phosphatase 10)
- DUSP9 (dual specificity phosphatase 9)
- ELK1 (ETS transcription factor ELK1)
- EZR (ezrin)
- FBXO7 (F-box protein 7)
- GCH1 (GTP cyclohydrolase 1)
- GTF3C1 (general transcription factor IIIC subunit 1)
- HAX1 (HCLS1 associated protein X-1)
- HDAC1 (histone deacetylase 1)
- HDAC9 (histone deacetylase 9)
- HNRNPK (heterogeneous nuclear ribonucleoprotein K)
- IMPDH2 (inosine monophosphate dehydrogenase 2)
- JUN (Jun proto-oncogene, AP-1 transcription factor subunit)
- JUND (JunD proto-oncogene, AP-1 transcription factor subunit)
- KIF26A (kinesin family member 26A)
- LDHA (lactate dehydrogenase A)
- MAP2K4 (mitogen-activated protein kinase kinase 4)
- MAPK10 (mitogen-activated protein kinase 10)
- MAPK8IP2 (mitogen-activated protein kinase 8 interacting protein 2)
- MAPK8IP3 (mitogen-activated protein kinase 8 interacting protein 3)
- MAPK9 (mitogen-activated protein kinase 9)
- MAPKBP1 (mitogen-activated protein kinase binding protein 1)
- MCL1 (MCL1 apoptosis regulator, BCL2 family member)
- MSN (moesin)
- PKMYT1 (protein kinase, membrane associated tyrosine/threonine 1)
- PLIN2 (perilipin 2)
- RDX (radixin)
- RELA (RELA proto-oncogene, NF-kB subunit)
- SH3BP5 (SH3 domain binding protein 5)
- STMN2 (stathmin 2)
- TNIP1 (TNFAIP3 interacting protein 1)
- TP53 (tumor protein p53)
- UNC119 (unc-119 lipid binding chaperone)
- WDR62 (WD repeat domain 62)
